Set: Muscular Diseases
Species: Homo sapiens
Database: Harmonizome dataset HuGE Navigator Gene-Phenotype Associations
Set type: phenotype
Association: gene-phenotype associations by automated GWAS curation
Measurement: genetic association by text-mining

Genes (69):
AGTR1, RYR2, PNPLA2, ACE, IGFBP3, AQP4, ATP2B1, COQ2, CPT1B, HLA-DQB1, ATP2A3, DENND2C, GAA, HLA-DRB1, UGT1A3, PYGM, CYP2C18, ACTN3, ATP2C2, CYP3A5, EYS, CYP3A4, IGF1, TNF, ATP2B2,
ACADM, RYR1, ETFA, IGF2, CPT1A, ATP2B4, DMPK, RMDN1, CYP2C8, SLCO1B1, UGT1A1, ATP2A1, HTR3B, MEGF10, DMD, LPIN2, SLC22A5, CYP2C9, ABHD5, ESRRB, HTR7, APOE, LPIN3, ATP2A2, MT-TL1,
DEFB1, IGF2-AS, CPT2, CYP2D6, FGF3, APTX, ETFDH, NOS3, ETFB, ABCB1, ATP2C1, ATP2B3, FGF10, FGFR1, DES, AMPD1, RYR3, LPIN1, CAV3
